Relations of Homo sapiens ZNF839 in curated interaction databases, through Pathway Commons

ZNF839 interacts with APP (BioGRID) [PMID 21832049]; CUL7 (BioGRID) [PMID 31343991]; HNRNPL (BioGRID) [PMID 28611215]; TOP3B (BioGRID) [PMID 35748872]; TP53 (IntAct/BioGRID) [PMID 27229929]; WNK1 (IntAct) [PMID 20936779]; YWHAE (IntAct/BioGRID) [PMID 20936779]; YWHAZ (BioGRID) [PMID 20936779].